STK11 (Homo sapiens): relations recorded in curated interaction databases

STK11 interacts with A2ML1 (BioGRID) [PMID 33961781]; ABCB5 (BioGRID) [PMID 28205554]; ABRAXAS2 (IntAct/BioGRID) [PMID 28514442, 33961781]; ADIPOR1 (IntAct/BioGRID) [PMID 25640309]; AGGF1 (BioGRID) [PMID 33961781]; AJUBA (IntAct/BioGRID) [PMID 34591612]; AKAP9 (BioGRID) [PMID 33961781]; AKT1 (IntAct/BioGRID) [PMID 24412244, 28205554]; ALDH18A1 (IntAct/BioGRID) [PMID 34591612]; ALDOB (IntAct/BioGRID) [PMID 24412244]; AMY1A (BioGRID) [PMID 33961781]; AMY1B (BioGRID) [PMID 33961781]; AMY1C (BioGRID) [PMID 33961781]; ANP32B (IntAct/BioGRID) [PMID 24412244]; ANXA1 (BioGRID) [PMID 33961781]; ANXA8 (BioGRID) [PMID 33961781]; AP2M1 (IntAct/BioGRID) [PMID 20368287]; APP (BioGRID) [PMID 21832049]; ARAF (BioGRID) [PMID 28205554]; ARG2 (IntAct/BioGRID) [PMID 25640309]; ARNT (BioGRID) [PMID 28205554]; ATM (BioGRID/HPRD) [PMID 11853558, 15713674]; AURKA (BioGRID) [PMID 28205554]; BABAM1 (BioGRID) [PMID 33961781]; BAG4 (IntAct) [PMID 25036637].
STK11 interacts with BAP1 (BioGRID) [PMID 32819560]; BCAS3 (IntAct/BioGRID) [PMID 25640309]; BCAS4 (BioGRID) [PMID 25640309]; BECN1 (BioGRID) [PMID 28205554]; BPIFA2 (BioGRID) [PMID 33961781]; BPIFB2 (BioGRID) [PMID 33961781]; BRAF (BioGRID) [PMID 28205554]; C5orf24 (IntAct/BioGRID) [PMID 28514442, 33961781]; C6orf58 (BioGRID) [PMID 33961781]; CA6 (BioGRID) [PMID 33961781]; CAB39 (BIND/IntAct/DIP/BioGRID/HPRD) [PMID 14676191, 14976552, 15561763, 15733851, 19513107, 20562859 and 11 more]; CAB39L (IntAct/BioGRID) [PMID 20562859, 26186194, 28514442, 33961781]; CALM1 (BioGRID) [PMID 25640309]; CALM2 (IntAct/BioGRID) [PMID 25640309]; CALM3 (BioGRID) [PMID 25640309]; CBLC (BioGRID) [PMID 28205554]; CCDC136 (IntAct/BioGRID) [PMID 25852190]; CCDC180 (IntAct/BioGRID) [PMID 24412244]; CCND2 (BioGRID) [PMID 28205554]; CCNE1 (BioGRID) [PMID 28205554]; CD44 (BioGRID) [PMID 28205554]; CDC14B (IntAct/BioGRID) [PMID 24412244]; CDC37 (IntAct/BioGRID/HPRD) [PMID 12489981, 14668798, 14676191, 20562859, 21860411, 25036637 and 3 more]; CDK4 (BioGRID) [PMID 28205554]; CDK6 (BioGRID) [PMID 28205554].
STK11 interacts with CDKN2A (BioGRID) [PMID 28205554]; CDKN2B (BioGRID) [PMID 28205554]; CDKN2C (BioGRID) [PMID 28205554]; CFL2 (IntAct/BioGRID) [PMID 25640309]; COPS2 (IntAct/BioGRID) [PMID 32707033, 34591612]; COPS3 (IntAct/BioGRID) [PMID 25852190, 32707033, 33961781, 34591612]; COPS4 (IntAct/BioGRID) [PMID 25852190, 32707033, 34591612]; COPS5 (IntAct/BioGRID) [PMID 30710502, 34591612]; COPS6 (IntAct/BioGRID) [PMID 32707033, 34591612]; COPS7A (IntAct/BioGRID) [PMID 34591612]; COPS7B (IntAct/BioGRID) [PMID 34591612]; COPS8 (IntAct/BioGRID) [PMID 32707033, 34591612]; CRNN (BioGRID) [PMID 33961781]; CRY2 (IntAct/BioGRID) [PMID 25640309]; CST1 (BioGRID) [PMID 33961781]; CST2 (BioGRID) [PMID 33961781]; CST4 (BioGRID) [PMID 33961781]; CTSB (IntAct/BioGRID) [PMID 25640309]; CUL2 (IntAct/BioGRID) [PMID 34591612]; CUL4B (IntAct/BioGRID) [PMID 32707033]; CUL7 (BioGRID) [PMID 33961781]; CXCR6 (BioGRID) [PMID 28514442]; CYLC2 (IntAct/BioGRID) [PMID 24412244]; CYP17A1 (IntAct/BioGRID) [PMID 25640309]; D2HGDH (IntAct/BioGRID) [PMID 25640309].
STK11 interacts with DACH1 (BioGRID) [PMID 28205554]; DHRS2 (HPRD) [PMID 11297520]; DMBT1 (BioGRID) [PMID 33961781]; DSG3 (BioGRID) [PMID 33961781]; DVL2 (IntAct/BioGRID) [PMID 28514442]; EEF1A2 (IntAct/BioGRID) [PMID 25640309]; EIF2B1 (IntAct/BioGRID) [PMID 20368287]; ENDOU (BioGRID) [PMID 33961781]; EPHA2 (BioGRID) [PMID 28205554]; ERBB2 (BioGRID) [PMID 28205554]; ERLEC1 (IntAct/BioGRID) [PMID 25640309]; ETV4 (BioGRID) [PMID 16912160, 21150337]; EVPL (BioGRID) [PMID 33961781]; FAIM2 (IntAct/BioGRID) [PMID 25640309]; FBP1 (IntAct/BioGRID) [PMID 24412244]; FBP2 (IntAct/BioGRID) [PMID 24412244]; FBXL14 (BioGRID) [PMID 29601127]; FBXO22 (BioGRID) [PMID 31217475]; FBXW8 (BioGRID) [PMID 33961781]; FGFR4 (BioGRID) [PMID 28205554]; FKBP4 (IntAct/BioGRID) [PMID 34591612]; FKBP5 (IntAct/BioGRID) [PMID 14676191, 20562859, 25036637, 25852190, 28514442, 32707033 and 2 more]; FLG (BioGRID) [PMID 33961781]; FYCO1 (BioGRID) [PMID 33961781]; FZR1 (BioGRID) [PMID 28205554].
STK11 interacts with GARS1 (IntAct/BioGRID) [PMID 34591612]; GBP6 (BioGRID) [PMID 33961781]; GLIS2 (BioGRID) [PMID 28205554]; GNPDA1 (IntAct/BioGRID) [PMID 25640309]; GPS1 (IntAct/BioGRID) [PMID 32707033, 34591612]; GRM1 (BioGRID) [PMID 28205554]; GSK3B (BioGRID) [PMID 22270359]; H2AX (IntAct/BioGRID) [PMID 25852190]; HAL (BioGRID) [PMID 33961781]; HERC2 (BioGRID) [PMID 27259994]; HGF (BioGRID) [PMID 28205554]; HIF1A (BioGRID) [PMID 28205554]; HK1 (IntAct/BioGRID) [PMID 34591612]; HRAS (IntAct/BioGRID) [PMID 24412244]; HSP90AA1 (IntAct/BioGRID) [PMID 14668798, 14676191, 21860411, 22939624, 25036637, 28514442 and 2 more]; HSP90AA4P (IntAct) [PMID 28514442]; HSP90AA5P (IntAct/BioGRID) [PMID 28514442, 33961781]; HSP90AB1 (IntAct/BioGRID) [PMID 22939624, 28514442, 32707033, 33961781]; HSP90AB3P (IntAct/BioGRID) [PMID 28514442, 33961781]; HSP90AB4P (IntAct/BioGRID) [PMID 28514442, 33961781]; HSPA1A (IntAct/BioGRID) [PMID 14676191]; HSPA1B (IntAct/BioGRID) [PMID 14676191]; HSPA7 (BioGRID) [PMID 14676191]; HTATSF1 (BioGRID) [PMID 33961781]; IARS2 (IntAct/BioGRID) [PMID 34591612].
STK11 interacts with IGFBP3 (IntAct/BioGRID) [PMID 24412244]; IL1RN (BioGRID) [PMID 33961781]; INO80E (BioGRID) [PMID 33961781]; IVD (IntAct/BioGRID) [PMID 28514442, 34591612]; IVL (BioGRID) [PMID 33961781]; JCHAIN (BioGRID) [PMID 33961781]; KAT2A (BioGRID) [PMID 28205554]; KDELR2 (BioGRID) [PMID 28205554]; KDM4A (IntAct/BioGRID) [PMID 28514442, 33961781]; KIAA1549 (BioGRID) [PMID 28205554]; KIF23 (IntAct/BioGRID) [PMID 14676191]; KLK10 (BioGRID) [PMID 33961781]; KLK7 (IntAct/BioGRID) [PMID 25640309]; LAMTOR1 (BioGRID) [PMID 34821530]; LATS1 (IntAct/DIP) [PMID 24362629]; LATS2 (BioGRID) [PMID 28205554]; LEF1 (IntAct/BioGRID) [PMID 24412244]; LIMS1 (IntAct/BioGRID) [PMID 14676191]; LOXL2 (IntAct/BioGRID) [PMID 34591612]; LPP (IntAct/BioGRID) [PMID 34591612]; LTF (BioGRID) [PMID 33961781]; LYPD3 (IntAct/BioGRID) [PMID 25640309]; LYZ (BioGRID) [PMID 33961781]; MAP2K1 (IntAct/BioGRID) [PMID 24412244]; MAP2K3 (BioGRID) [PMID 28205554, 28628118].
STK11 interacts with MAP2K5 (BioGRID) [PMID 28205554]; MAP2K6 (BioGRID) [PMID 28205554]; MAP3K5 (BioGRID) [PMID 28205554]; MAPK14 (BioGRID) [PMID 28205554]; MAPK3 (BioGRID) [PMID 24412244]; MAPKAPK3 (IntAct) [PMID 24412244]; MAPRE1 (BioGRID) [PMID 24552808]; MARK1 (IntAct/DIP/HPRD) [PMID 14976552, 24362629]; MARK2 (BioGRID/HPRD) [PMID 14976552, 16396636]; MARK3 (HPRD) [PMID 16306228]; MARK4 (BIND/IntAct/BioGRID) [PMID 14676191]; MDM2 (BioGRID) [PMID 28205554, 35513074]; MET (BioGRID) [PMID 28205554]; MLF1 (IntAct) [PMID 25036637]; MLF2 (IntAct) [PMID 25036637]; MLXIPL (BioGRID) [PMID 34461288]; MMS19 (IntAct/BioGRID) [PMID 34591612]; MOB4 (IntAct) [PMID 16169070]; MOCS2 (IntAct/BioGRID) [PMID 25640309]; MPO (BioGRID) [PMID 33961781]; MST1 (IntAct/DIP) [PMID 24362629]; MT-ND2 (IntAct/BioGRID) [PMID 25640309]; MTMR4 (BioGRID) [PMID 33961781]; MUC5B (BioGRID) [PMID 33961781]; MUC7 (BioGRID) [PMID 33961781].
STK11 interacts with MYC (BioGRID) [PMID 28205554]; NANS (IntAct/BioGRID) [PMID 24412244]; NAT2 (IntAct/BioGRID) [PMID 25640309]; NEMF (IntAct/BioGRID) [PMID 28514442]; NES (BioGRID) [PMID 33961781]; NF2 (BioGRID) [PMID 28205554]; NR4A1 (IntAct/DIP) [PMID 25822914]; NUAK1 (IntAct) [PMID 21317932]; PACSIN2 (BioGRID) [PMID 33961781]; PARD3 (IntAct) [PMID 14676191]; PDGFRA (BioGRID) [PMID 28205554]; PDXP (IntAct/BioGRID) [PMID 25640309]; PEX5 (BioGRID) [PMID 33961781]; PHF23 (IntAct/BioGRID) [PMID 25640309]; PHKA1 (BioGRID) [PMID 28514442, 33961781]; PIGR (BioGRID) [PMID 33961781]; PIK3CA (BioGRID) [PMID 28205554]; PIP4K2A (IntAct/BioGRID) [PMID 28514442, 32707033, 33961781]; PIP4K2B (IntAct/BioGRID) [PMID 32707033]; PIP4K2C (BioGRID) [PMID 33961781]; PKP4 (IntAct/BioGRID) [PMID 34591612]; PLD3 (IntAct/BioGRID) [PMID 25640309]; PLEKHA7 (IntAct/BioGRID) [PMID 34591612]; PLOD1 (BioGRID) [PMID 36736316]; POF1B (BioGRID) [PMID 33961781].
STK11 interacts with PPIA (BioGRID) [PMID 33961781]; PPIB (BioGRID) [PMID 33961781]; PPL (BioGRID) [PMID 33961781]; PPP2CB (IntAct/BioGRID) [PMID 24412244]; PRKAA1 (IntAct/BioGRID) [PMID 16912160, 22575644, 31217475, 31995728]; PRKAA2 (BIND/IntAct/BioGRID/HPRD) [PMID 10642499, 14985505, 19274086, 25241761]; PRKACA (HPRD) [PMID 11297520]; PRKAG1 (BioGRID) [PMID 31983282]; PRSS50 (IntAct/BioGRID) [PMID 25640309]; PRTN3 (BioGRID) [PMID 33961781]; PTEN (BioGRID/HPRD) [PMID 15987703]; PTGES3 (IntAct) [PMID 25036637]; RASA1 (IntAct/BioGRID) [PMID 24412244]; RASSF1 (BioGRID) [PMID 28205554]; RHOBTB2 (IntAct/BioGRID) [PMID 25640309]; RIC8A (IntAct/BioGRID) [PMID 34591612]; RIGI (BioGRID) [PMID 32513696]; RIOK2 (BioGRID) [PMID 33961781]; RNF146 (BioGRID) [PMID 31554794]; RPAP3 (IntAct/BioGRID) [PMID 14676191]; RPS6KA3 (HPRD) [PMID 11297520]; RPS6KA5 (HPRD) [PMID 11297520]; RPS6KB1 (IntAct/BioGRID) [PMID 25241761]; S100A14 (IntAct/BioGRID) [PMID 25640309]; S100A9 (BioGRID) [PMID 33961781].
STK11 interacts with SCEL (BioGRID) [PMID 33961781]; SCRIB (DIP) [PMID 24362629]; SEPTIN9 (IntAct/BioGRID) [PMID 25640309]; SERPINB1 (BioGRID) [PMID 33961781]; SERPINB13 (BioGRID) [PMID 33961781]; SERPINB3 (BioGRID) [PMID 33961781]; SERPINB4 (BioGRID) [PMID 33961781]; SERPINB5 (IntAct/BioGRID) [PMID 25640309, 33961781]; SETD2 (BioGRID) [PMID 33961781]; SIK1 (BioGRID/HPRD) [PMID 16306228, 16396636]; SIK3 (HPRD) [PMID 16306228]; SIRT1 (BioGRID) [PMID 18687677, 27259994]; SLC25A13 (HPRD) [PMID 16169070]; SMAD1 (BioGRID) [PMID 28205554]; SMARCA4 (IntAct/BioGRID/HPRD) [PMID 11445556, 14676191, 28205554]; SMARCC1 (IntAct/BioGRID) [PMID 14676191]; SNAI1 (BioGRID) [PMID 29601127]; SNRK (IntAct/BioGRID/HPRD) [PMID 15733851]; SNX9 (BioGRID) [PMID 33961781]; SOX4 (BioGRID) [PMID 28205554]; SPATA31A5 (IntAct) [PMID 18687677]; SPDEF (BioGRID) [PMID 16912160]; SPRR3 (BioGRID) [PMID 33961781]; ST14 (IntAct/BioGRID) [PMID 25640309]; STIP1 (IntAct) [PMID 25036637].
STK11 interacts with STK11IP (BioGRID/HPRD) [PMID 11741830]; STK24 (IntAct/BioGRID) [PMID 25640309]; STRADA (IntAct/DIP/BioGRID/HPRD) [PMID 12805220, 14676191, 14976552, 15561763, 15733851, 19513107 and 11 more]; STRADB (BIND/IntAct/BioGRID/HPRD) [PMID 14676191, 20562859, 28514442, 32707033, 33961781, 34591612 and 1 more]; STUB1 (IntAct/BioGRID) [PMID 21860411, 25036637]; STX17 (IntAct/BioGRID) [PMID 24412244]; SULT2B1 (BioGRID) [PMID 33961781]; SUPT5H (BioGRID) [PMID 33961781]; SUPT6H (BioGRID) [PMID 33961781]; TBC1D23 (IntAct/BioGRID) [PMID 21516116]; TDRD7 (IntAct/BioGRID) [PMID 24412244]; TEAD2 (BioGRID) [PMID 28205554]; TERT (BioGRID) [PMID 28205554]; TGM1 (BioGRID) [PMID 33961781]; TGM3 (BioGRID) [PMID 33961781]; THOP1 (IntAct/BioGRID) [PMID 25640309]; THRSP (IntAct/BioGRID) [PMID 25640309]; TNFRSF1A (BioGRID) [PMID 28205554]; TNIP2 (IntAct/BioGRID/HPRD) [PMID 12595760, 12753905, 27609421]; TNKS (BioGRID) [PMID 31554794]; TNKS2 (BioGRID) [PMID 31554794]; TP53 (IntAct/BioGRID/HPRD) [PMID 11430832, 21317932, 28205554, 33961781]; TP63 (BioGRID) [PMID 21150337]; TRIM25 (IntAct/BioGRID) [PMID 25640309]; TRMO (IntAct/BioGRID) [PMID 24412244].
STK11 interacts with TSG101 (IntAct/BioGRID) [PMID 25640309]; TUBA1A (IntAct/BioGRID) [PMID 25640309]; TUBB4A (IntAct/BioGRID) [PMID 25640309]; UBE2D2 (BioGRID) [PMID 21860411]; UBE2O (BioGRID) [PMID 31900314]; USP11 (IntAct/BioGRID) [PMID 14676191]; VPS72 (IntAct/BioGRID) [PMID 25640309]; WDR48 (IntAct/BioGRID) [PMID 19615732]; WDR6 (IntAct/BioGRID) [PMID 17216128]; WT1 (BioGRID) [PMID 28205554]; XPA (IntAct/BioGRID) [PMID 24412244]; YWHAE (HPRD) [PMID 16306228]; YWHAG (IntAct/BioGRID) [PMID 22575644, 28205554]; YWHAH (IntAct) [PMID 22575644]; YWHAZ (IntAct/HPRD) [PMID 16306228, 22575644]; ZG16B (BioGRID) [PMID 33961781]; ZNF189 (IntAct/BioGRID) [PMID 24412244]; ZNF510 (IntAct/BioGRID) [PMID 24412244].
STK11 is in a complex with ATP6V0C (CORUM) [PMID 25002183]; ATP6V0D1 (CORUM) [PMID 25002183]; ATP6V1A (CORUM) [PMID 25002183]; ATP6V1B2 (CORUM) [PMID 25002183]; AXIN1 (CORUM) [PMID 25002183]; CAB39 (IntAct/CORUM) [PMID 14681455, 19892943]; CAB39L (IntAct) [PMID 14681455, 19892943]; LAMTOR1 (CORUM) [PMID 25002183]; LAMTOR2 (CORUM) [PMID 25002183]; LAMTOR3 (CORUM) [PMID 25002183]; LAMTOR4 (CORUM) [PMID 25002183]; LAMTOR5 (CORUM) [PMID 25002183]; PRKAA1 (CORUM) [PMID 25002183]; PRKAB1 (CORUM) [PMID 25002183]; PRKAG1 (CORUM) [PMID 25002183]; STRADA (IntAct/CORUM) [PMID 14681455, 19892943]; STRADB (IntAct) [PMID 14681455, 19892943].